Gene set: syndromic intellectual disability
Species: Homo sapiens
Database: Harmonizome dataset DISEASES Text-mining Gene-Disease Association Evidence Scores
Description: An intellectual disability that is characterized by the presence of associated medical and behavioral sign and symptoms. (Human Disease Ontology, DOID_0050888)
Set type: disease
Association: gene-disease associations from automated text-mining of biomedical literature
Measurement: association by text-mining

Genes (11):
- PQBP1 (polyglutamine binding protein 1)
- WBP11 (WW domain binding protein 11)
- CDX4 (caudal type homeobox 4)
- OPHN1 (oligophrenin 1)
- DLG3 (discs large MAGUK scaffold protein 3)
- SLC16A2 (solute carrier family 16 member 2)
- MLXIPL (MLX interacting protein like)
- FGF4 (fibroblast growth factor 4)
- ATRX (ATRX chromatin remodeler)
- MECP2 (methyl-CpG binding protein 2)
- FGFR2 (fibroblast growth factor receptor 2)
